Organism: Homo sapiens
Source: miEAA, miRPathDB GO Biological process mature

microRNAs (4):
hsa-let-7g-3p, hsa-miR-451a, hsa-miR-223-3p, hsa-miR-146a-5p

microRNA set: monocyte chemotaxis
